Organism: Homo sapiens
Source: Harmonizome dataset NURSA Protein Complexes
Set type: protein complex
Association: protein-protein complex associations by identification of protein in complex recovered using IP-MS
Measurement: protein complex by immuno-precipitation followed by mass spectrometry

Genes (164):
CALML5 RUVBL2 NDRG1 KIFC3 U2AF1 FLII TRIM39 UBA52 RFC1 GTF2I DSG1 PRDX1 ZC3HC1 ETFB HSPA6 PWP2 CDC42BPA HRNR HSPA2 ELOA HNRNPA2B1 EIF5B DDX3Y TAF6 DHX9
NAT10 LMNA TAF10 RRBP1 RAD50 MDC1 CCAR2 TCOF1 DDX3X PARP1 POLR2E GTF2H3 TUBB4B LOC728317 NOLC1 ATAD5 POLR1A HEATR1 LIG3 DDX47 UBTF MKI67 CLTC EXOSC6 RACGAP1
HNRNPA1 SPACA7 EEF1G C4B PRPF40A PRC1 SFPQ DCP1A DDX5 UBQLN1 TUBB HSPA1L TNR HSP90AB1 DCD ZNF365 TOP2A TOP1 AP2B1 CDC5L PCDHGC4 GTF2H4 PDCD10 DSP TBL3
GNAQ RIF1 DNASE2B HNRNPR PHKA2 CSNK2B TUBA1C STAT3 MYO7A DCTN1 PRPF3 TARDBP KIF2C CEP128 SNRNP200 DDX17 SF3B2 LRRFIP1 RASAL2 FLNA EFTUD2 DDX39A RUVBL1 POLR1G EEF1A2
EEF1A1 HNRNPUL2 SNED1 FRMPD2 LGALS3 EWSR1 ZBTB21 TRIM21 HNRNPU NUMA1 NBN TOP2B PRPF8 HSPA1B HSPA5 FNBP4 DDX23 ARHGEF6 TUBB6 PRKDC B3GLCT TPX2 TUBA3E PHLDB3 EDC4
FUS LRRFIP2 POLR1C KIF23 ERCC2 CEP170 PSPC1 DNAH6 SLC6A14 DCTN2 DDB1 RFC4 EEF1D MAD1L1 GIT1 HDAC1 HSPA8 FANCC HEPHL1 DEFB112 DCP2 MYO15A JUP DIDO1 PRPF6
TUBB2A SART1 PLEKHM1 RFC2 HSP90AA1 FHL3 NONO DHX15 EIF4A2 MATR3 RFC3 ORC1 SLTM AHNAK

Set: CBC361 (MALT1)
